d1 dopamine receptor binding
Homo sapiens, Harmonizome dataset GO Molecular Function Annotations 2015

Interacting selectively and non-covalently with a D1 dopamine receptor. (Gene Ontology, GO_0031748)

Link: http://amigo.geneontology.org/amigo/term/GO:0031748
Set type: molecular function

Genes (7):
- ARRB2 (arrestin beta 2)
- ATP1A3 (ATPase Na+/K+ transporting subunit alpha 3)
- DLG4 (discs large MAGUK scaffold protein 4)
- DRD3 (dopamine receptor D3)
- GNAS (GNAS complex locus)
- PPP1R1B (protein phosphatase 1 regulatory inhibitor subunit 1B)
- PTPN11 (protein tyrosine phosphatase non-receptor type 11)
